Organism: Homo sapiens
Source: Enrichr library Rummagene signatures
Set type: gene sets mined from supplementary tables of open-access papers
Resource: https://rummagene.com/

Labelled up (598):
LPL, SERTAD1, SLC25A5, MED17, DNAJC3, SLC7A5, PPTC7, EMP3, PPARGC1B, OXNAD1, FNDC3B, CX3CL1, ALPK3, COQ10B, TGFB3, LMNA, VEGFA, HEY1, CTBP2, WARS1, IRF1, CD55, KLHL40, NR4A1, LYVE1,
KITLG, YWHAZ, POR, S100A2, PERM1, CKAP4, STC2, GZF1, CYP51A1, VCL, TNFRSF12A, RRBP1, ABCG1, FEM1B, HSPB1, GPCPD1, GNA13, CHAC1, POM121, PPRC1, C1QB, PIM1, FKBP4, MAT2A, VPS18,
ZC3H12A, MCAM, TMEM140, KLHL21, AFF4, DOK7, BCAR3, TPPP, AGPAT2, GPAT3, RARA, SNCB, JUNB, GABARAPL3, NLK, CHORDC1, CRIP1, BHLHE40, H2AX, NOS3, MEDAG, LCN6, ITPRIP, SLC61A1, DDX17,
TMEM70, RNF149, ABHD2, KBTBD7, RASSF5, CD63, CSRP1, S100A9, FAM131A, TMEM233, WNT9A, NHERF1, IRS2, PITPNB, HK2, RAB3IP, USPL1, ADM, ALDH1A3, HSP90AA4P, SQSTM1, PMP22, TXNDC11, KCNQ4, FLNB,
F13A1, PPP1R27, AP1AR, CEBPA, CNN1, TJP2, ACTG1, ALG2, MBP, LCORL, NAB2, GLS, SERP1, NFE2L2, MED26, DNAJB11, SIK2, MAFK, ETS2, HSPB7, SEH1L, PLEKHA1, SH2B3, CMKLR1, DEGS1,
APBB3, YES1, MAST4, MALL, ZBTB21, SLCO2A1, EGR1, LRRC52, PRELID1, PYGO1, HSPB8, ARL5B, NGFR, FBXO32, EIF4A1, ACTN1, SEC61B, PLA2G2A, NME1, TNFRSF1A, SLC25A30, ISG20, FABP5P3, ITSN2, RBM39,
GADD45A, TRPM7, GNPDA1, PEDS1-UBE2V1, SLC39A14, SLC22A5, ITGA5, DIAPH1, NUMBL, TSPAN13, TEK, HEY2, TGFB1, PCNT, SPRY2, SLC16A6, KRT18, OSGIN1, PHF23, GLA, SH3GL1, OSBPL8, ARVCF, ATAD2, FADS3,
ARPC1B, DNAJA1, XPO1, RBM12B, RASSF8, PDLIM4, COTL1, ABHD3, CHMP1B, PFKFB2, COA7, TBX3, TUBB4B, HIF1A, JMY, NAP1L5, TBC1D8, FSTL3, COL4A1, HEYL, SLC66A1, GPR4, RELL1, ICAM1, CRK,
NOCT, ACSS3, IRF2BP2, CD9, SLC19A2, ERRFI1, RAB15, SMAD3, KHDC4, CSF1, FLNA, USP36, GABARAPL1, WDR81, BEST3, ARF4, SLC20A1, SERPINH1, SDCBP, DYNLL1, UAP1L1, CNKSR3, ARF6, FOXO1, PPP1R3B,
LRRC59, GSDME, RHOC, ANXA3, SOCS7, RHOBTB2, HSPA4L, RRAGC, TGFB2, CDK2AP2, THBD, HSPE1, FCGR2A, AKAP12, SETDB2, AKIRIN2, TMC6, CDK4, UGCG, HNRNPF, SNAI3, VMP1, CKS2, IL27RA, ABCA5,
VGLL2, FURIN, ATP1B3, PPP2CA, BAG3, DUSP2, HECTD2, PHLDA1, CALD1, SEPHS2, UBE2O, RASGEF1B, TFE3, PKDCC, FNIP2, FAM43A, TNFRSF10B, MT2A, HMOX1, HGF, NANP, TIMP3, NR4A2, ST3GAL5, SRGN,
TUBB2A, PDPN, FMNL2, CLIC1, FOSB, RBM20, ESYT2, TNFRSF10C, LITAF, MAP3K2, DYRK3, HSPH1, SLC25A33, HSPA1A, NFIL3, INTS6, SLC6A8, SPHK1, PIM3, MSANTD4, CLIC4, TUBB6, PTTG1IP, ADAMTS9, SH3BP5,
CCNL1, NPTX2, NR4A3, TANGO2, PIP5K1C, ACKR3, PPP1R9B, WWC2, ST8SIA4, NME1-NME2, ITGB3, NFKBIZ, TUBA1C, BCAR1, TUBA1B, SRXN1, AAK1, ADSS2, LIMS1, AMD1, ACTN4, FGF6, MAPK6, ZSWIM6, SGK1,
NR0B2, ABLIM2, SFPQ, TNFRSF1B, PALMD, CRISPLD2, NFYA, SMG1, CIITA, SGMS2, DAB2, YWHAH, LRRC30, FN3K, DUSP4, SLC7A8, SYNJ2, RAB20, NEU1, ZNF189, TXNL4B, ANKRD37, CD248, SDC4, PWWP2B,
RBPMS, SLC10A3, SLC25A34, PLA2G15, CLCN6, LATS2, PFKP, BACH1, EXOSC3, POM121B, RNF103, ASAP2, TAGLN2, ACTA2, NR3C1, CFAP20, MEOX1, SLC3A2, MKNK2, PEF1, NABP1, RELT, FGFR1, H2AC8, ODC1,
IER5L, SAT1, SMPDL3A, ASB2, MICAL2, BIN3, HSP90AA1, ENG, SEC61A1, GOLPH3, THBS1, SOX9, SLBP, TSC22D2, PPP1R10, CORO1C, KDR, TNFRSF10D, NUFIP2, TINAGL1, KBTBD8, P4HA2, ANKRD1, TEAD3, PLXNA2,
MPLKIP, GEM, XBP1, CERK, DUSP14, KCTD12, USP2, HNRNPU, KDSR, MYO1C, SLC35B4, ABRA, LONRF3, LMAN2L, PYGL, ZBTB10, DNAJB4, HDAC4, SPEN, CNN2, ARHGAP26, RAI2, NRG2, CPEB4, RRAD,
MAFF, RAB1A, ADAMTS4, MNT, NPTX1, PDGFA, PHC2, LOXL2, HSPD1, CNN3, UNC5B, IL1R1, FABP5, SIAH2, KPNA2, ENAH, STX12, DCHS1, NNMT, SLC38A1, SLC15A4, ARHGAP29, STOM, MOCS1, TNFRSF10A,
FBXO10, SLC66A2, ACTB, RAB11FIP3, NRBF2, TAGLN, VWA1, TUBA8, ANKRD9, LYN, WHAMM, TIMP1, LYSET, NPR3, TXLNA, TPM4, MYH9, JOSD1, IP6K3, SHE, BMP2K, ZYX, CALHM2, CHST15, TMEM41A,
ATP2B1, ANGPTL2, AGO2, CYP2U1, MSN, BICRA, ANGPT2, ERO1A, PPARGC1A, C1QC, ACSL1, ARRDC3, GPR157, ATOH8, MAFG, RRS1, ABHD4, KLF6, ZCCHC2, AVPI1, MAP3K14, CRIM1, CSRNP1, ATF3, DEXI,
TOR3A, UBR5, ASB5, IFRD1, FLCN, TRIM26, PXDC1, PDE7A, MT1X, FOSL2, TTYH3, EIF2AK3, KLHL29, PPP1R14A, NME2, ASAH1, KIAA0232, SOX4, PNO1, FHL2, PGM2, UGDH, ADRB2, PCNX4, AKIRIN1,
NME2P1, TRIM25, TP53INP2, LRFN4, PPP1R3E, SLC22A23, ZMIZ1, ATP1A1, IL6R, SLC43A2, ANKRD33B, XIRP1, PVR, SNN, PIK3R1, HSPA1B, NES, CLCN4, CD14, STOX2, EMP1, FES, TM2D2, MAD2L1BP, CLTC,
PEDS1, RNF114, HSF4, MYADM, TRIM63, DUSP8, YWHAQ, GNB1L, NAB1, MYL9, MGA, ZFAND5, LAPTM4B, POM121C, CIC, BMP6, TSPAN2, WNT11, JMJD6, AZIN1, PBDC1, FAM110B, NSMCE3, BCAS2, EGR2,
SLC22A3, CYP1B1, H2AC4, PIP4P1, SREBF1, EEIG1, CXXC5, CRY1, RUNX1, DDIT3, SPTSSA, DYNLT1, SLC11A2, MLIP, CISH, CDKN1A, SIPA1L3, CD164, AQP3, METRNL, ELN, STX3, PRKAG2

Gene set: PMC9308330-40246 2022 399 MOESM3 ESM.xlsx-GO 3h-UP GENES
Study: PMC9308330
